lymphocyte proliferation (GO:0046651)
Homo sapiens, miEAA, GO Annotations indirect mature

microRNAs (13):
- hsa-miR-150-5p
- hsa-let-7b-5p
- hsa-miR-615-3p
- hsa-miR-6895-3p
- hsa-miR-769-5p
- hsa-miR-335-5p
- hsa-miR-124-3p
- hsa-miR-138-2-3p
- hsa-miR-607
- hsa-miR-205-3p
- hsa-miR-877-3p
- hsa-miR-7-5p
- hsa-miR-193b-3p
